Organism: Mus musculus
Source: CellMarker 2.0
Tissue: Undefined
Condition: normal

Marker genes (7):
- Bcas1 (brain enriched myelin associated protein 1): review (PMID 33618746)
- Bmp4 (bone morphogenetic protein 4): review (PMID 33618746)
- Cemip2 (cell migration inducing hyaluronidase 2): reported as Tmem2; review (PMID 33618746)
- Gpr17 (G protein-coupled receptor 17): review (PMID 33618746)
- Hapln2 (hyaluronan and proteoglycan link protein 2): review (PMID 33618746)
- Mbp (myelin basic protein): review (PMID 33618746)
- Opalin (oligodendrocytic myelin paranodal and inner loop protein): review (PMID 33618746)

Cell type: Oligo cell, Undefined
Papers: scSorter: assigning cell to known cell types according to marker genes. Genome biology 2021 (PMID 33618746)
